# layer III of piriform cortex

Organism: Homo sapiens
Source: Harmonizome dataset Allen Brain Atlas Prenatal Human Brain Tissue Gene Expression Profiles
Set type: tissue
Association: gene-tissue associations by differential expression of gene across tissues
Measurement: gene expression by microarray

High expression (196):
LOC389332, APOL5, VIT, PTGS2, PCDHB1, CORT, NTNG2, PM20D1, P2RX1, TMEM171, CARTPT, CCK, GAST, VWA5A, KRT25, FMN1, RXFP3, PKD1P1, CD163L1, BDKRB1, NPPA, TRHDE, DLGAP2, CYP2J2, CDH12,
XDH, PATL2, ADCY1, GNG4, OR5M3, RFTN1, OPCML, PRPH2, MEF2A, PPM1K, RASGRF2, SST, DDN, OLFML2B, LMOD3, PPARGC1B, NR4A2, CARD10, KCNJ8, EPN2, PLXND1, ZNF221, ISM1, NPY, FYRD1,
IGF1, NEXN-AS1, COL24A1, TNFRSF17, LRRC18, SLC8A3, FCRL2, BOLA1, GARIN1B, IL12RB2, BRINP3, SMIM43, P2RY2, CPNE6, PLPPR4, TFAP2D, BTBD8, TRIML2, ZNF365, COLGALT2, ADCY2, NT5DC3, GUCY2C, FER1L6-AS2, C1QTNF8,
FAM184A, ICAM5, SLC43A2, SHKBP1, NOCT, ART4, SNORC, RHCE, MMP7, VPS41, UQCR10, LYSMD4, HJV, RAB26, NXPH2, NDST4, ATP2A3, FBXL9P, EFCAB3, FAM153B, PPP2R5A, GLB1L3, GRK3, SDCCAG8, GDA,
LHX8, ADAMTS16, ZFYVE21, CC2D2B, NGEF, WDR93, CAMK2N1, HEXIM2, SIGLEC14, STX1A, MIGA2, PGBDF, MRTO4, BTBD3, DNHD1, LANCL1, B3GLCT, CIDEC, GDE1, C19orf73, ST8SIA6, LINC00942, ADA, EGR4, SIRPA,
KCNK12, AK5, TPK1, CHST7, ACKR3, DMRT2, NENF, TCAP, CYP27B1, HCP5B, PP12613, CFAP57, SERPINB9P1, TBC1D10B, HCRTR2, IL18R1, SFMBT2, SPSB1, SPINK1, LRP1B, HLA-DQA2, SF3B4, MYO5A, DUSP8P1, GABRA5,
BAAT, TRIM17, CHRM3, TSPAN1, DRD1, BACE2, PAK6, UNC5B-AS1, DIRAS2, GABRD, UCMA, TRMT2B, ABCC12, DUSP5, SACK1F, ADAMTS20, LMO3, MAPK3, FABP3, DUOXA2, APBA1, PEX10, ACTA1, PMPCB, C1QTNF2,
CIB4, USP2, CIDECP1, CXCL1, P4HTM, SLC17A7, CFHR5, KCNIP3, FAM81A, TH, MLPH, ARMC7, DEPP1, RAMP3, CMTM4, MNX1-AS1, IRF4, BORCS8, RASAL1, UTS2B, APLF

Low expression (237):
ZRANB2, MKRN3, GPRC5C, CWC27, LCA5, TMEM245, GALNT4, C4orf36, RPL32P3, SNAPC1, FAM114A2, BET1, ATP11B, MED23, NDC1, MRPL51, ERCC6L2-AS1, PIBF1, SLC10A1, ABRAXAS2, HTATSF1, THRSP, AK3, RSRC1, TVP23C,
CNTLN, ZFP37, LOXL2, INTS8, SLTM, ELMO3, ZRANB1, MPLKIP, ZNF189, HOOK3, CLPX, ADAM12, SENP5, GTF2A2, GCNT2, SNX29, OR11H6, ISG20, VCPIP1, DPPA3P2, ADAMTS10, SPANXA1, CD2AP, NUP155, DDX59,
MYEF2, STBD1, STK35, NBPF1, RUFY3, TIMCCP1, LRR1, PCMTD1, DNAJC2, HERC4, GTPBP4, SAC3D1, SYNJ2BP, CCL13, IL5RA, PRIMPOL, EPC2, EIF5B, BTBD7, IQUB, TMEM161B, LOC643387, C15orf40, OCLN, PANK1,
PROM2, C17orf75, ST8SIA4, SPAG11B, ANKS6, OBI1, ITSN1, DYNLT1, TAF12, RCOR1, TEP1, DENND6A, FAAP24, CBX8, SRP72, FIP1L1, C7orf57, PRKCSH, APPL2, PLGLB2, MIB1, ENOX2, ZNF253, GBP7, GABPB1,
PLEKHA8, NTAQ1, SELENOS, CALCOCO1, SEC11A, ZNF765, SLCO5A1, ACP5, RSU1, CYB5B, CDC26, JAM3, CD48, CAB39L, CLCN2, PUDP, NOL8, ZNF830, PIGM, RPAP2, BAZ2B, ZC3H11A, ACVR1, RBM45, QSER1,
FER, SOCS6, COL11A2, TMPRSS15, RRM1, RHOXF2, TRABD2A, GTF2H3, MROH2A, SPRTN, MCM9, OR4C16, TMF1, LOC100132831, LRRC37B, USO1, METAP1D, ABCA10, ZNF44, CENPC, GTF2H2B, SNX5, LYG1, ENO4, GPATCH2,
ASF1A, TTC21B, BAG4, POLK, SERPINA5, IKBKE, RHOT1, KIF27, PMCH, BOD1, ZNF670, GOLPH3, PTX3, SNAI3, ST14, HSPA1L, ROCK1, SYCE2, STAG1, SMARCAD1, SLC1A5, OR9G4, SPDYE5, ZNF93, POMP,
DLL1, CEP104, GTSF1, WDR11, MCC, NSRP1, RNF20, KRTAP10-5, SPDYE1, DMRTA2, RAB8A, TMC1, MAPK1IP1L, HSPE1P7, FBXO48, CHSY1, PRR23A, NOAZFP, SSX5, MARCHF7, PCDHGA5, LIN28A, FAM76A, DPY19L3, RGS18,
RBM25, NBPF3, MKS1, MCL1, ZNF610, HMGB4, RHPN1-AS1, ABCC5, LOC389834, TENT5B, ETV3, RNF182, LOC728637, ITGB7, PTPRCAP, CLK4, WDR75, CEP250, CBFA2T2, LOC643438, CCDC43, VDR, ZNF711, DIS3, TBX18,
SLC38A9, CPAP, ATG14, SRRM1, CFAP298, C18orf15, C20orf181, LUC7L2, TAT, PLP2, ZNF197, CEP85L
